microRNA set: epidermis development
Species: Homo sapiens
Database: miEAA, miRPathDB GO Biological process mature

microRNAs (13):
- hsa-miR-126-3p
- hsa-miR-133b
- hsa-miR-135a-5p
- hsa-miR-140-5p
- hsa-miR-144-5p
- hsa-miR-145-5p
- hsa-miR-18a-5p
- hsa-miR-199a-5p
- hsa-miR-335-5p
- hsa-miR-34a-5p
- hsa-miR-518b
- hsa-miR-624-3p
- hsa-miR-6826-5p
